Gene list: PMC9538974-JCB 202111137 TableS3.xlsx-AD16 EX527 Down Genes GO BP-Unnamed 101
Species: Homo sapiens
Database: Enrichr library Rummagene signatures
Study: PMC9538974
Set type: gene sets mined from supplementary tables of open-access papers
Resource: https://rummagene.com/

Labelled down (14):
- HSP90B1 (heat shock protein 90 beta family member 1)
- DHRS1 (dehydrogenase/reductase 1)
- RHBDD3 (rhomboid domain containing 3)
- CD99 (CD99 molecule (Xg blood group))
- PRDX6 (peroxiredoxin 6)
- OMD (osteomodulin)
- THY1 (Thy-1 cell surface antigen)
- VEGFD (vascular endothelial growth factor D)
- OGN (osteoglycin)
- FAIM (Fas apoptotic inhibitory molecule)
- PLA2G2A (phospholipase A2 group IIA)
- TRH (thyrotropin releasing hormone)
- HS6ST1 (heparan sulfate 6-O-sulfotransferase 1)
- HSP90B2P (heat shock protein 90 beta family member 2, pseudogene)
